Organism: Homo sapiens
Source: Harmonizome dataset GWASdb SNP-Disease Associations (part 1 of 2)
Set type: disease
Association: gene-disease associations by manual GWAS curation
Measurement: genetic association by data aggregation from genome-wide association and other genetic association studies

Genes (4037):
KLKB1, APOC1, LDLR, EDN1, CELSR2, LPA, GCKR, F7, VKORC1, MTHFR, HNF1A, ABO, CETP, FADS1, HMGCR, F5, ABCG8, TBL2, TMEM258, SUGP1, ZPR1, KNG1, DOCK7, ABCA1, MYRF,
F13A1, FADS2, POC1B, LOC157273, CYP2C9, CDKN2B-AS1, HNF4A, FEN1, APOE, KCNH1, PCSK9, ARHGEF3, GALNT2, ALDH2, LIPA, PON1, HPR, ICAM1, HECTD4, PSKH1, CFAP251, HRG, F10, SMAD9, GTF2H1,
ACKR1, TOMM40, CHN2, LDAH, IL6R, LPL, ABCG1, CUX2, LIPC, SAPCD1, CASR, WNT7A, F12, APOB, ICAM5, JMJD1C, NECTIN2, HFE, ZNF451, HYDIN, MYH7B, SURF4, SELP, SH2B3, STX4,
DSCAML1, SLC22A1, BUD13, F2, CPS1, FADS3, NT5C2, PFN3, HLA-DRA, ST3GAL4, GGT1, MCF2L, KCNQ1, TCF7L2, F11, CFH, TTC39B, CRP, HLA-DPB1, TOP1, ATXN2, S1PR2, NOX4, HPS5, APOA5,
ELOVL2, PROCR, DNAH11, CSK, CBS, SLC39A8, CCND3, TMPRSS6, PHACTR1, CMIP, NPC1L1, DOCK6, ZFPM2, MRPL4, ZFAT, ZC3H3, GPAM, UBE2L3, RCL1, ABCG2, BRAP, TRDMT1, MTARC1, FTO, SYCP2L,
TRPS1, AGXT2, DDAH1, PLPP3, BAZ1B, LUC7L, DNM3, PTPRD, NRXN2, CSMD1, MARCHF8, PPM1E, MACO1, HLA-DPA1, TMCC2, RAB3IL1, USP24, DOCK4, LEPR, CERT1, CNNM2, AFF1, SYNE2, HLA-B, PRKN,
MACROD2, STX1B, MLXIPL, ZNF668, CARMIL1, PABPC4, NUTF2, PRSS8, KAT8, ZNF646, BCKDK, ZC3HC1, MYL2, PLEC, PLXNA4, RORA, RYR3, ITGA4, STARD3, CDKAL1, RGS14, PLEKHA7, ASIC2, NYNRIN, FGF14,
FUT2, SPATA31H1, CSNK1G3, GPC6, SIK3, DOK7, DNAJC21, SLC22A12, ABCG5, PRKCE, SETD1A, RAB3GAP1, DNAJC6, FPR3, DNAJC13, NLRP3, CNTNAP5, ABCB11, ASPM, UGT1A10, F13B, ICAM3, MEF2C, PIGQ, ZNF101,
CFHR5, VWF, PSMA4, ITPK1, HERPUD1, PLA2G3, CDH13, TRIM65, PINX1, PCIF1, COL4A2, APOH, PDE4A, PSORS1C1, MMAB, LOC100507389, DLC1, BCL7B, RBMS3, NAALADL2, FRK, TAOK1, CERS4, BLZF1, RNF43,
PACRG, ARL15, PAPPA2, GLT1D1, GP1BA, NAV2, MSRA, ZBTB41, PRKAG2, ZNF664, FAM13A, CD36, VLDLR, PEAR1, CACNB2, CABCOCO1, RNF150, ULK4, CPLX2, ZNF512, NPAS3, PTPN11, TFR2, SPTY2D1, EFEMP1,
TSHZ2, G6PC2, NME7, NVL, PLCE1, ASTN2, GMIP, EHD3, EFCAB13, PTPRN2, CAPN3, PLG, ACE, MARCHF10, GLIS3, MGLL, FANCA, NCAN, ADAMTS7, NRG1, PSMD13, STK32B, WDFY4, DLG2, MECOM,
SLC9A9, ABCA8, GPN1, TCF21, CUBN, CNTN4, NR1H3, CMTM6, ANKDD1B, SERPINE1, PPARA, SETBP1, LRPAP1, AKR1C4, SLC17A3, YEATS4, SORCS2, HLA-DPB2, SLC2A9, TNFRSF13B, SMARCA4, CNTNAP2, CACNA2D3, FOXP1, ANKRD31,
BTN2A1, RUNX1, ERGIC1, PLA2G7, NAT8, NPRL3, KCNMA1, PBX4, RAD50, COL13A1, CTNNA2, DAGLB, SGCZ, LYRM4, NTAN1, FHOD3, DPP10, SNX13, RBM5, ACSS1, SMG6, SLCO3A1, ROBO2, TYW1B, ERG,
SLCO1B1, AGBL1, SLIT2, PRKCA, MYO6, LARGE1, MUC22, ARVCF, NFATC3, INSR, UBE2Z, IGF2R, MICA, IRAG2, DPEP2, PSMB4, PGS1, BRCA2, LDHA, FRMD5, ATP2B1, CP, PITRM1, JPH3, C8orf34,
MICB, NELL1, MDGA2, CCDC63, NALF1, ARHGAP42, HHAT, TRIM47, NTM, GRIK2, CTNNA3, NEGR1, SLC34A1, PRDM16, CUL9, CACNA1C, SNX17, ATXN1, PCSK5, RSAD2, OSGIN1, SORCS3, TSBP1, ANKS1A, TPM4,
ARHGEF28, VOPP1, LZTR1, IL10, SEMA5A, SCUBE1, PCMTD1, CHRM3, ACOXL, G6PD, DNAI3, FUS, SYT17, PYDC1, ITGAL, NKAIN2, GRM8, CCT2, STAB1, SLC30A8, NCOR2, KCTD10, CYP17A1, TREM2, EXOC3L4,
SOX5, SHLD1, HHIPL1, KIAA1217, NUP93, IRF8, LINC00578, CTCF, MRAS, HDAC4, HDAC9, MADD, CERS6, CNTN5, SLC28A3, MTR, PDE10A, KIF26B, ST6GALNAC3, CSMD3, NSD1, CHRNA3, PLEKHG1, IGF2BP2, MAGI1,
TAF4, NOS3, CHLSN, CYP4F2, TRAPPC9, OASL, TTC27, OAS3, RPA3, ESRRG, THRB, AK4, ANGPTL4, TNR, CLMN, RNF213, RBFOX1, ATP10D, CA10, MAML2, GABBR2, LDLRAD4, ACAD10, TNXB, PCDH9,
ADGRB3, CFHR4, RBM20, IFI16, JAZF1, ANO3, PRMT7, FRMD6, FES, PKHD1, RPH3A, KCNQ3, SLC25A27, CHL1, GRIN2A, CCHCR1, FMNL2, WWOX, JAKMIP1, MPPED2, PKD2L1, MIA3, FRMD4A, WDR12, PAX5,
WDR81, CFHR2, ANKRD6, ADAMTS13, SLC17A4, COL27A1, C12orf43, EPB41L2, PCSK2, CSTA, LRRC3B, ALG14, OPCML, LARGE2, SAA1, LOC643542, IL33R, PSMD3, RAVER1, PAMR1, NOTCH4, TCF25, PCNX2, CACNA2D1, POU2F3,
EMC8, THPO, FOXN3, TDRD6, ADAMTSL1, FHIT, TMPRSS15, SH3BP4, ITGAM, PHC1, FAM117B, PRDX1, RAF1, FAM228A, ESR1, NAA25, COBLL1, SNX29, NCAM1, CST2, TMEM132D, CXCL12, LTBP2, TEKT5, MUCL3,
ZNF532, TP63, DAB1, PTGDR, LVRN, CCSER1, CABLES1, ANGPTL8, TMEM229B, PEPD, TRPM1, GRM1, LRP2, TNNT3, KIRREL3, STARD13, CPNE4, BRIX1, IGSF21, SMIM23, SETD2, CNTN1, KCNIP4, LOC145837, SPMIP4,
PML, ZNF385B, ANXA9, CR1L, LTBP1, CYP39A1, ATP2B2, TRPM3, TMEM131L, OR4X1, FRMPD1, GRIK4, ASAP3, EHBP1, ASB18, HLA-F-AS1, GNAL, GRID2, IVD, WBP2, FBXO15, FGF21, C1orf220, SAMD12, ALK,
TTC7A, SBNO1, MEGF11, UHRF1, SLC12A8, ZNF618, UBE2Q2P1, SYNE1, PLCD3, GSK3B, MTMR3, PHLDB1, TPTE2, PEBP4, SGCD, SEPTIN9, TSPAN9, TLE1, CCDC141, L3MBTL4, MYT1L, HS3ST4, MAP7, BAG6, COL8A1,
LDHC, DIDO1, GRK6, LRP1B, RELA, DOCK1, ABCC1, KIF1B, SPTBN4, RAD1, THSD4, MYO16, PTPRJ, PDXDC1, MET, PTPN2, GTPBP10, LOC100506403, EVI5, METTL25B, CDC37, MARCHF1, IGSF5, ALDH1L1, TMEM71,
FAM135B, PLA2G15, FLJ46010, SLC22A3, FAR2, ERBB4, SBF1, OR9G1, ADGRD1, PNPLA3, PLXNA2, PLA2G6, PCNX3, DPEP3, XKR6, F2R, ITPR3, EDNRA, PHACTR2, FLVCR1, ATL1, LIMCH1, BAK1, INVS, SCD5,
ZNF257, BMAL1, VPS35L, CASZ1, TLE2, ITGA11, EDC4, PXK, HCG18, KIRREL1, ANKS1B, TEK, FAH, LDB2, IFT172, SPAG16, GLIS1, STAB2, RBFOX3, CFAP45, APOC1P1, CDHR1, NFIB, LHFPL3, GPLD1,
NUP210, COL25A1, ARL5B, HOTTIP, GPRC6A, COL11A2, LOC100507053, TOM1, ATG7, ATP8B1, FLT1, GPSM3, MAST4, CDHR3, ZBTB16, MTHFD1L, AKAP13, IMPA2, ELOVL5, DPYD, LY86-AS1, HCG27, SLC35F1, FUT7, EPB41L4A,
SLIT3, KCNJ11, WNK2, MTHFD1, SLC22A23, ADRA1A, CACFD1, PARD3B, ABCC4, OTUD7A, ZDHHC14, GOSR2, FMN2, OSBPL10, CADPS, KCNN3, ZHX2, SCN3B, LHPP, SHB, LRRC4C, CYP24A1, ELMO1, DLGAP1, LUZP2,
SORCS1, MCF2L2, PLCB4, LAMA1, CNTN6, THADA, TFF1, RGS7, PRKAB1, CDH4, TTC23L, LRCH1, RIMS1, GRIN2B, KCNH5, COL24A1, FOXP2, PNPT1, BABAM2, TRIM37, EHMT2, CAMTA1, DAB2IP, GCSAML, FBXL17,
ERP44, SLFN14, IRF5, ARHGAP25, CARINH, MKLN1, ADAM23, ZNF652, ABCB5, RAD51B, FSTL5, AGER, FSTL4, COL23A1, EYS, LGI2, CCDC102B, CREB5, ADCY2, EPHB1, SRGAP1, FAM120A2P, PCDH15, NFATC1, LOC339975,
GFOD2, AR, DAW1, CLEC16A, GAB1, PTPRT, LPP, CELF2, SOX6, DNER, CRB1, CAD, KALRN, BCAT1, MCCC2, ADGRL2, ILF3, FCRL5, STK10, SCARB1, CDKN2A, MTSS1, WWTR1, ARID1B, TTC9,
C6orf15, CTDSPL, USH2A, FAM163A, FAM107B, AGT, ZNF57, STXBP6, NGEF, MTMR2, KLF12, VSIG8, GTF3C2, POLR1HASP, DCC, PALM2AKAP2, ANTXR1, ZFHX3, HK1, MATN2, PLXDC2, PRKG1, CHODL, ABCC9, ASH1L,
EIF2AK1, TMEM106B, HPCAL1, FBXL7, ARNT2, RAP1GAP2, AGMO, GRIA1, FCRL1, ABLIM1, PRICKLE2, PLB1, SMOC2, POU6F2, GUCY2D, APBB2, ADTRP, KCNQ5, SLC14A2, ZNF423, ARHGAP24, LINC03122, CDKN2B, FGG, DNAJC5B,
COL19A1, FCRL2, ADARB2, RAB3C, TRIM58, TEAD3, PDCD11, SYBU, SPTBN5, PAK5, PSD3, MAGI2, SAMM50, UGGT2, LPAL2, SLC26A9, ALPL, EDEM2, MLIP, GRK5, ASPA, FNDC3B, TBXAS1, CLNK, CDH11,
PRELID3B, SPARC, DIP2C, FBN1, FGD5, ZNF664-RFLNA, CFL1P1, PTN, NSMCE2, CDON, MYH14, DGKI, NRXN3, STAT4, DMXL2, ITPR2, GRIP1, BTBD1, NBEA, NIN, LINGO2, PDE4D, AP3B2, NCALD, KIAA0825,
VIT, PIGN, SYT9, BACH2, STX8, CTNND2, ATP13A5, RALYL, FGA, PFKP, SOBP, MFHAS1, LOXHD1, GRM7, MAP3K1, FGF12, THSD7B, MIX23, CADM1, SRGAP3, LMAN2, GPC5, LOXL2, MYO7A, GSDMA,
CAMK1D, VANGL1, PABPC1L, ADCY8, KCNN2, TRAFD1, CORIN, COLGALT2, PPARGC1B, MEAF6, DNM2, SH3PXD2A, BCAP29, EPS15L1, SMG8, KCNK2, GALM, PTPRZ1, KLF6, PHF20L1, ADAMTS9-AS2, PRKCH, SPTA1, A2ML1, JARID2,
PPM1H, DOCK8, AP2B1, LAMA3, MYO3B, NLRP1, CADPS2, HRH4, WDR72, BFSP1, LINC00240, MPO, LRRTM4, LTA, MTHFS, NOS1AP, CRPPA, HAO1, GUCY1A2, TG, SMAD3, SUSD1, KIAA0319, GNG4, ARHGEF11,
PPARG, LOC339166, FBF1, DOCK9, GRTP1, ZNF236, BCAS3, PDGFC, ARL6IP6, PID1, MFN2, MYO1H, JCAD, MPP1, COBL, WHR1, FGGY, ETV3L, ZNF204P, NFATC2, ABTB3, ATP1A2, PDGFB, SDC2, WARS2,
ARSJ, ANK1, MRPL38, PLCG2, SYTL3, SLC66A2, ANKMY1, UNC5C, PMS1, CDH8, KCNMB2, TRIO, ABI3BP, CASC15, TMEFF2, ASH2L, MOG, PPT2, GPATCH2L, RGS6, PMF1, MYH15, ADAM17, SHANK2, SURF2,
UNC13D, HIGD1C, SUSD6, KLHL29, CLCN6, TMPRSS4, LSP1, CD226, BRF1, ATG4C, GRID1, TMEM233, ALOX5, FNDC4, PCGF3, FAM162A, PYGB, UMOD, DIAPH3, PRIM2, SH3RF1, TTC7B, SYN3, DTWD2, CD82,
ERAP1, DAP3, PTCD1, CACNA2D4, PRR11, ATP6V1C2, ANOS1, MEF2D, KDM4C, ATP1A4, BNC2, PPP1R10, NIBAN2, EYA4, AGAP1, GALNT18, SLC4A1AP, NTMT2, OFCC1, OLFML2B, DGKD, CBL, DDX39B, PKD1L2, DNAH5,
RSPO3, CAMK2B, FBN2, SLC7A8, LOC338667, ASAP2, HLA-DOA, CARS1, IRF1, GPR39, NPR1, CCDC180, RGS17, FCER1A, PRKCQ, GALNT13, MALRD1, GTF2F2, EPHA6, TSPAN13, NOD1, ACOX1, IQCK, MBP, ST3GAL1,
SLC44A3, SVIL, CKAP5, UTP20, SCGN, TGIF1, ADAMTS12, CD2AP, VEPH1, MINDY4, MSTO2P, TMEM163, LY6G6F, CCDC6, GRM3, EIF2B4, PPM1G, CD109, CYP2U1, AFF3, QSOX1, BAALC, EGFLAM, ZNF513, DCPS,
KIF16B, CALHM1, NRBP1, AMZ2P1, ORM1, BRD3, SLC25A45, BAZ2A, BAZ2B, GUCY1A1, EFCAB11, KCNK13, ARHGEF10, TNIK, PRMT8, BET1L, TRAPPC8, GRIA4, RYR2, LRP4, EMID1, GPRC5B, MGAT4C, RASGRF2, CALHM2,
CLCN3, TSPAN15, FGFR4, MAPKAP1, SRRM4, TMEM266, IGF1, KCNB1, CHRDL1, TMEM232, SHC1, MSI2, ZSCAN31, HCP5, COMMD10, PHLDB2, PCSK7, NLGN1, NFKBIL1, PPP1R9A, GPAT4, TMEM181, GCK, SYDE2, PDE3A,
TMOD1, EXT1, CPO, BTN3A3, C4BPB, ZBBX, CCP110, KAZN, NTRK2, UBASH3B, STKLD1, PLXND1, CHSY3, TMEM120B, HS3ST2, C2, BMPR1B, LAMB1, KAT2B, LAMP3, CDH2, LRP1, DARS1, ACTN1, SKIC2,
ADAM12, NUMB, DYNC2H1, ZNF626, PPP2R2C, CENPC, PPP1R36, GALNTL6, RNF144B, BCL10, SVEP1, TIMM23, FKBP7, SEZ6L, TPCN2, LRP5, RASGRP4, UBA6, DSCAM, KIF12, DTNBP1, GPM6A, SETD5, CDK6, LRRC49,
TRDN, GPR180, FBLN5, AK5, LEPROTL1, AGPAT1, KCTD1, SBF2, PPARD, MARCO, LOC643339, AIRE, MYOM1, ADAMTS16, UNC13C, MYO1D, ENTREP2, PNPLA1, IRF6, AVEN, XPNPEP1, NINL, PARP9, PICALM, ZNF165,
TM4SF5, KLRC4, MIR99AHG, UNC5A, CREB3L2, LINC00320, DUOX1, GATAD2A, MIR100HG, ST3GAL3, N4BP2, OR51E1, CEP128, TFPT, PRRC2A, OPN5, FEM1C, GABRG3, ACVRL1, ARSB, AUNIP, NRDE2, POU1F1, SCAND3, PTPRG,
ANO7, SPSB1, DTNB, SPEF2, HCN4, LOC284395, SLC38A4, NYAP2, KHDC1L, KDM4B, MYH11, KPNA1, TSC22D1, SEPTIN11, GRK3, IQCN, PAPSS1, PROC, POMC, CLSTN2, ST8SIA1, APLNR, RNF152, LMBR1, GPANK1,
ZFYVE28, FAM187B, MOXD1, MYO5B, LRFN5, BIN1, DLGAP2, LRRN2, TMEM14A, DAXX, FAM194C, TIAM2, ACO1, USP15, TYK2, SORBS2, DRD2, LSAMP, LOC285692, TAPBP, CCDC190, SV2C, TENM2, SEMA7A, AMPD3,
CCBE1, DBN1, LINC02145, NFE2, NAALAD2, PIBF1, MTFR1L, RPS18, DHX57, ID4, TEX10, GALNT14, AFG2A, DDX6, APOLTP, SGK1, STOX2, SMR3A, SOSTDC1, GEMIN6, COL26A1, IGFBP4, PVT1, RTN4, CMTM8,
HS6ST3, TPTE2P6, UTP25, ACR, RMDN2, KIAA1958, SLC12A9, CACNA1I, FOXK1, DNAH2, TTC28, MEOX2, LOC554223, KPNA5, ADGRG5, ECT2L, CLDN16, TBC1D4, C19orf38, TRIP6, GNG12, SLC25A44, THAP10, SGCG, SAV1,
OAS2, PDE1C, HBA1, DENND4A, EIPR1, TF, HMGXB4, TRIM61, CCDC47, REPS1, VMP1, DAGLA, TTC41P, TMEM79, USP6NL, POLR2A, MSH5, POLR3B, EXOC4, ZMIZ1, DGKB, OXTR, CD1E, ICA1L, SPNS2,
BCAN, GNA13, TULP1, ODAD2, STAU2, SP140, TP73, HMCN1, IL20RA, CLCNKA, BHMT, PSORS1C2, HPGDS, FYN, VGLL4, TAP1, CA12, NCOA2, COL5A3, RBM47, EXOC6, LGI1, CDSN, ZNF217, CCT5,
CCN3, FBXL13, PDIA5, AHCYL2, GMDS, LDAF1, C7, CD44, EI24, PRR5L, SGMS2, MIDEAS, SLC24A5, ACAN, GRM5, CALCRL, CYP19A1, ALDH7A1, SORL1, PRKD1, GRAP2, HUNK, SLIT1, SFTA2, PHF21B,
ARHGAP10, DDX55, C3, SLC31A1, TFCP2L1, BEST1, TDRP, ENPEP, SERPINC1, CD276, ERCC3, ALB, SMARCAD1, VARS2, KCNT2, NNT, CARMN, TM4SF4, KLHDC4, RAI14, PRPF31, ZDHHC19, OR6N1, SCG5, TMEM26,
CHKA, RELN, DCHS2, ETFA, ZRANB3, GINS1, SLC16A10, GCNT2, ALDH1B1, PCGF6, TGFA, MCC, SEC24D, ST8SIA4, R3HDM1, CARM1, MON2, CDS1, PKHD1L1, ADAM29, SPATA17, NPR3, TMC1, SLC6A1, DCUN1D2,
GBP2, DPYSL2, DYNLT5, GADL1, KLHDC7A, TMC5, KCNG3, TNFRSF11A, LRIG1, COL1A2, HTT, HCG9, AFAP1L1, PLXNC1, LARP6, SRSF7, CARF, FAM3B, CCDC178, HSDL2, TRMT9B, KLK11, MCTP1, UBTD2, PNLIPRP2,
TRIB1, GPR160, KCTD16, NTN4, ZBTB37, FREM1, SERGEF, KDM1B, SMYD3, AK9, MIOS, COL4A1, RNF144A, MME, PTPN9, ZNF600, PARVB, HIVEP1, GARRE1, CYP4V2, ESR2, GGA3, CDH23, WASF3, IFITM10,
HDGFL3, EPHA3, EGFR, NPAS2, GALNT15, GPR139, RHBDD1, ALDH9A1, IPO8, TBC1D1, ENG, FGFR2, SLC13A1, CAPZA1, LINC00347, ABHD3, WFS1, INTS9, MAPKAPK3, IL1RAPL2, METTL15, CNTN3, LY86, NRXN1, PDE9A,
PDE8B, EED, MAP3K4, NTRK1, IP6K3, DOCK5, KIAA1549, CERS3, ABL1, ACOT11, FDFT1, CNNM1, WDR7, SLC24A4, C1orf21, KLF7, ERC2, CXCL2, ZMAT4, YWHAZ, CYP4F12, AQP10, XRCC1, BMPER, DNMT3B,
BRINP3, DAPK1, SYNPR, IGF1R, C4orf33, TBC1D16, RAP1GAP, TPM1, ERCC6L2, RORC, TRIM27, STPG2, CALCR, PALLD, SHPK, ITGA9, FBN3, ILKAP, CNTNAP4, CNIH3, CACNA1E, CACNB4, ASS1, ARHGAP44, HLCS,
EBF1, IQCJ, EMSY, TRIM9, PTPRM, LCP1, AUTS2, SULF1, CARD10, SEMA3D, MTUS2, HMGA2, GARNL3, PXDNL, SCHIP1, ST8SIA6, EHMT1, WDR5B, NDST1, WDR49, BCAS1, IL1RAP, CBLC, CELF4, ADAM19,
NAV3, PGR, ATP8B4, NCR3LG1, RASGEF1A, PRR7, SDK1, ADGRL3, PCYT1A, ABCA4, TTC24, LOC284294, LRRC7, MAP4, XPO7, TERT, RPS11, NEBL, ATF6, RRM2, PIP4K2A, VTI1A, KSR2, GNAO1, TOR1B,
PITPNC1, SPTBN1, PDZD2, AOPEP, PIEZO1, TASP1, GYS2, NUP35, FOXO3, RNF10, RPA1, ADARB1, DOK6, ASPH, NOTCH2, TYMP, BOLL, RNF145, PPP4R3B, SIRPB2, ACYP2, SHROOM2, OCA2, TAFA5, KCNB2,
LOC100505938, SH3GL3, RHBDD2, C1orf52, P3H2, PDE4B, FKBP15, ANK3, OSBPL6, LRMDA, FBXO40, RGS12, SLC35F3, ILDR1, NRG3, GATC, SPHKAP, DFFB, LINC00558, METTL16, IPO7, PDE8A, CCDC162P, TAOK3, OR2L13,
TGFBR3, PKNOX2, KCNH8, TNS3, DDX54, COPZ1, TNNT2, BAD, AMPH, IL33, ABTB2, CCDC60, PLCB1, BACE2, CFAP77, TSPYL1, ZSWIM6, TMEM132C, IPCEF1, HIVEP3, NELFCD, AP1G2, SRRT, MYO10, LOC100288974,
SNRPN, RBMS1, TNS1, TAP2, FSD1L, QTGAL, ROBO1, CACNA1H, PRDM15, CXADR, TMEM245, DAAM1, FBXO32, ARHGAP28, AIM2, BTN2A2, IL17RB, ALPK1, SLC35F5, LDHAL6A, ATF2, LARS2, NRSN1, PHEX, OTUB1,
WRN, DYM, APCDD1, PCGF5, ZBTB7B, ERN1, MICAL2, TSPAN5, TFAP2B, DEGS2, VTA1, MINDY2, NXPE4, LAMA2, STARD9, CADM3, TENM4, SCN2A, AKR1C3, CPNE5, PSMF1, PPFIA2, NMNAT2, DDR2, ZNF583,
HTRA1, PHACTR3, ADAMTSL3, QRICH2, RNF8, NOX3, PTGFR, NCSTN, LOC646626, STEAP1B, MAP3K20, ADORA3, DDR1, SMPD3, STIM1, PBX1, HLF, FCRL3, DCDC2, COL9A1, PDK1, SIRPA, XRCC4, AGPAT3, HJV,
TGFBR2, TPD52, NEURL1, STK39, EVC2, RCSD1, TEX101, MYO9B, AGPAT4, NDUFA10, RIT1, NINJ2, EZR, PTH2R, CD84, PATJ, RIN2, RBM7, COL14A1, TBX5, APBB1IP, LCT, PIEZO2, ATF1, MAD1L1,
LOC283038, TULP4, SNTG1, HSD17B12, ATP5MF, ZSCAN25, BUD31, ADAMTS6, ABI2, FCRL4, SLC5A4, CD300E, NXPE1, CCL28, DLG5, CHRNB4, F8, CEP162, CST7, KIF6, MUSK, OR4C15, UBAC2, NFIC, CIBAR1-DT,
MYO18B, ADD1, MMP26, GSTCD, RNF182, PTGR1, MIAT, CDYL2, ADAR, FILIP1L, COL21A1, DOP1B, EFR3A, PKD1L3, PRC1, NFIA, STIM2, LOC650157, NLRC5, RNF130, SPSB4, C1GALT1, ITIH3, FCRLA, NUF2,
ABHD2, PARP4, LOC100505902, OR5W2, GLP2R, KLF13, NMT1, ASPG, GALNT10, TMEM86B, FNDC1, GALP, GDF3, KCNJ10, GALNT7, MRAP2, NOM1, LOC100131289, MYCBP2, NCAPH2, GCOM1, ARHGAP29, PRRX1, LINC02915, PECAM1,
CISD2, TANC1, ICA1, WDR36, ZNF295-AS1, LOC339529, IRAG1, NTSR1, HAVCR2, CCDC81, LRRC71, TRIM31, BBS9, KRTCAP2, RPTOR, SNAPC4, VANGL2, EPO, RRP1B, MMP25, NUDT14, CCAR1, SV2A, RAB38, GFI1B,
NAA40, MCTP2, S100A1, S100A2, ALX4, GSR, DDX50, EEF1DP3, CFAP263, OR5I1, SLC1A2, UBR2, ADAMTS14, CIMAP2, ILF2, NBEAL1, QKI, UBXN4, CKS1B, PIK3C2G, ABCB9, MCM8, PREX1, SLCO5A1, SEC31B,
SYNRG, VPS37A, GALNT17, RNF103-CHMP3, BTD, GPR83, MYO5A, PDGFRL, PTGS1, SDCBP2, FRRS1L, COL4A3, PCDHA9, ZNF655, GXYLT2, RNF175, UNC5CL, ATP9A, ST8SIA3, TRIM26, ABCC8, TTC12, MIR22HG, SLC10A7, URB1,
ZNF717, FAM222B, SULF2, COQ6, ARL3, DPY19L1P1, PARS2, OR6K3, SELENON, PTCD3, ZCCHC24, SFR1, TRAPPC11, PDGFD, TMC6, LITAF, TIAM1, BLOC1S5-TXNDC5, NUP50, PITPNM2, SIN3A, CELA2A, GTF2E2, OLFM4, VPS41,
MARK1, LMX1A, GPR137C, FAM161B, ACSL3, SLC36A1, H2BC5, TYR, SOCS6, LRRC28, SH3TC1, HECW2, C11orf40, SLAMF9, ARHGEF38, ZNF264, CASK, RNF5, WWC1, ABL2, EYA2, CNKSR3, SERPINI1, RNF24, MIPEPP3

Gene list: vascular disease
A cardiovascular system disease that primarily affects the blood vessels which includes the arteries, veins and capillaries that carry blood to and from the heart. (Human Disease Ontology, DOID_178)
Link: http://jjwanglab.org/gwasdb/gwasdb2/gwasdb2/go_trait/DOID:178
